Organism: Homo sapiens
Source: Enrichr library Rare Diseases AutoRIF Gene Lists
Set type: genes associated with a disease
Resource: https://amp.pharm.mssm.edu/geneshot/

Genes (145):
ABO, ACP1, ACP2, ADO, AFP, AGA, AIG1, AMT, ANG, APP, ARHGEF1, BAD, BCR, BOLL, C2, C3, C5, C6, C9, CA2, CABP1, CAD, CALCA, CAPS, CASP1,
CASP3, CCL11, CCL17, CCL2, CCL20, CCL22, CCL3, CCL4, CCR5, CD1D, CD38, CD4, CD59, CD68, CFP, CHAD, CHIA, CIC, CPE, CRP, CXCL2, CXCL8, CXCR2, DAO, DDT,
DENND2B, ERF, F2, F3, FAS, FES, FOXP3, FRY, FST, G6PD, GAL, GPI, HAL, HEBP1, HLA-A, HLA-B, HLA-DQB1, HLA-DRB1, HP, ICAM1, ICMT, IK, IKBKB, IL10, IL12A,
IL13, IL17A, IL17C, IL18, IL6, INS, ITCH, JDP2, KIN, KIT, KY, LAT, LEPR, LGALS1, LGALS3, LPA, MAK, MAL, MARS1, MBP, MCC, MIF, MIP, MLN, MPL,
MPO, MUC2, MYD88, NFE2L2, NLRP3, NOS2, OCLN, OSCAR, PALM, PAM, PCNA, PI3, PIP, PML, POLE, POR, PRL, PTGS2, RAG2, RAN, REN, RHO, RHOA, RIDA, SMS,
SRC, SRI, ST13, ST14, ST7, STAR, STAT3, STS, TANK, TAT, TJP1, TLR2, TLR3, TLR4, TLR7, TLR9, TNF, TTPA, TUB, TYR

Gene list: Acanthamoeba infection
